Organism: Arabidopsis thaliana
Source: Gene Ontology annotations
Aspect: biological process
Evidence codes: IBA biological aspect of ancestor; IDA direct assay; IEA electronic annotation; IMP mutant phenotype

Genes annotated directly (6):
- APC3 (Mitochondrial substrate carrier family protein): acts upstream of or within, IDA PMID:26140942 | involved in, IDA PMID:26444389; IEA
- APC1 (Mitochondrial substrate carrier family protein): acts upstream of or within, IDA PMID:26140942 | involved in, IDA PMID:26444389; IEA
- ABCI17 (non-intrinsic ABC protein 3): involved in, IEA
- APC2: acts upstream of or within, IDA PMID:26140942 | involved in, IDA PMID:26444389; IEA
- PHT4;2 (phosphate transporter 4;2): involved in, IMP PMID:21960139
- PHT4;3 (phosphate transporter 4;3): involved in, IDA PMID:19513231

Genes annotated directly: involved in, IBA (7):
DIC2, DIC3, PHT2;1, PHT3;1, PHT3;2, PHT3;3, UCP5

Further genes annotated to more specific terms (3):
AT1G63010, AT4G22990, AT4G11810

GO term: phosphate ion transmembrane transport
The process in which a phosphate is transported across a membrane.
Identifier: GO:0035435
Synonyms: phosphate ion membrane transport
Parent terms: is a phosphate ion transport; is a transmembrane transport
Child terms with annotated genes: transmembrane phosphate ion transport from cytosol to vacuole (3); mitochondrial phosphate ion transmembrane transport (3)
